# otolith mineralization

Organism: Canis lupus familiaris
Source: Gene Ontology annotations
Aspect: biological process
Evidence codes: IBA biological aspect of ancestor

The precipitation of specific crystal forms of calcium carbonate with extracellular matrix proteins in the otolith organs of the vertebrate inner ear.

Genes annotated directly (1):
- OTOP1 (otopetrin 1): involved in, IBA

Identifier: GO:0045299
Parent terms: is a biomineral tissue development; is a animal gross anatomical part developmental process; part of otolith development
